cellular calcium ion homeostasis
Mus musculus, miEAA, miRPathDB GO Biological process mature

microRNAs (5):
mmu-miR-3073a-3p mmu-miR-3074-1-3p mmu-miR-466b-5p mmu-miR-466c-5p mmu-miR-466o-5p
